Disease: aortic disease
Species: Mus musculus
Database: Alliance of Genome Resources disease annotations
Description: An artery disease that is characterized by degeneration of the cells composing the aortic wall.
Identifier: DOID:520
Synonyms: aortic diseases; aortic disorder; Aortopathy; disorder of the aorta; Familial Aortopathy
Parent terms: is a artery disease
Child terms with annotated genes: aortic dissection (11); aortic atherosclerosis (11); Marfan syndrome (26); aortic aneurysm (101); aortic valve disease (208); Aortic Arch Syndromes (23); Overriding Aorta (28)
Further genes annotated only to more specific terms: 358
Evidence codes: IEA electronic annotation

Associated genes (4):
- Pcmt1 (protein-L-isoaspartate (D-aspartate) O-methyltransferase 1): marker via orthology, IEA based on Pcmt1 (Rno)
- Smad4 (SMAD family member 4): implicated via orthology, IEA based on SMAD4 (Hsa)
- Vcam1 (vascular cell adhesion molecule 1): marker via orthology, IEA based on Vcam1 (Rno)
- Vwf (Von Willebrand factor): marker via orthology, IEA based on Vwf (Rno)
